Gene set: Genes upregulated under CNF1 and CNFY stimulation after 1 day.
Species: Homo sapiens
Database: Enrichr library Enrichr Users Contributed Lists 2020
Set type: gene lists contributed by users
Resource: https://maayanlab.cloud/Enrichr

Genes (205):
ACOT9, ACTG1, ADAP1, ADM2, AFAP1L2, ALDH1L2, ANKRD9, ANXA2, ANXA2P2, ANXA5, AOX1, ARHGDIA, ARHGEF10, ASAP2, ASNS, ATF4, ATP9A, BAG3, BAIAP2L2, BCAP29, BIK, CALM1, CALU, CAP1, CAPN2,
CARD10, CAV2, CBS, CCND1, CD151, CITED4, CLIC1, CLIC3, CMTM7, CSNK1D, CSRP1, CTSB, CTSC, CTSZ, DBNDD1, DBNDD2, DBNL, DENND1A, DIAPH1, DNASE1L1, DUSP6, E2F7, EHBP1L1, EHD1, EHD4,
ERCC1, ETS1, EZR, FAM107B, FAP, FAT1, FCGR2A, FCGR2B, FCGR2C, FDPS, FEZ1, FGFBP1, FLNA, FOLR2, FOLR3, FOXD1, FSIP1, GLIPR1, GNA15, GPT2, GUK1, HERPUD1, HES6, HMGCS1, HSPA1A,
IER5, IFI27, IFI27L1, IFI27L2, IGFBP7, INPP4B, IRF6, ISG20, ITGA3, ITGB1, ITGB2, ITGB4, JUN, KANK4, KLF2, KRAS, KRT6A, KRT6B, KRT6C, KRT81, LARP6, LETM2, LIMA1, LRP8, LTBP2,
LYAR, MACF1, MAP2K1, MAP7D1, MAPK13, MSRB3, MTHFD1L, MTHFD2, MTMR11, MYH9, MYL12A, MYL12B, MYO5C, MYOF, NIPAL4, NTAN1, OPN3, PAG1, PAQR4, PARP12, PCK2, PDLIM7, PEA15, PFKP, PFN1,
PHGDH, PHLDA2, PITPNC1, PLD5, PLEC, PLEK2, PLSCR3, PPP4R1, PTRH1, PTTG1IP, QSOX1, RAB31, RAI14, RAPH1, RASSF7, RFTN1, RGS20, RHOA, RHOB, RHOC, RNH1, RPS6KA2, RRAS, RRP7A, RRP7BP,
RTN4R, S100A11, S100A3, SACK1A, SAT1, SBDS, SDCBP2, SERPINB1, SERPINB7, SERPINB8, SERPINE2, SFN, SH2D5, SH3KBP1, SLC16A3, SLC20A1, SLC2A6, SLC31A2, SLC75A1, SLCO3A1, SMAGP, SOCS2, SPHK1, SPRY4, SPRYD3,
STK39, TAGLN2, TBC1D2, TGFB1I1, TM4SF19, TMEM154, TMEM98, TMSB4X, TNFAIP1, TPM3, TPM4, TRIML2, TSC22D1, TSPAN1, TUBA1A, TUBA4A, TUBB2A, TUBB3, TUBB6, TYMP, UBASH3B, UPP1, VARS2, VEGFA, VPS37B,
WDR1, WWC1, XBP1, YWHAH, ZYX
